Disease: spinocerebellar ataxia 23
Species: Xenopus tropicalis
Database: Alliance of Genome Resources disease annotations
Description: An autosomal dominnant cerebellar ataxia that is characterized by slowly progressive ataxia, dysarthria, slow saccades and hyperreflexia, has material basis in mutation in the PDYN gene.
Identifier: DOID:0050973
Synonyms: PDYN-RELATED CONDITION; SCA23; spinocerebellar ataxia type 23
Parent terms: is a autosomal dominant cerebellar ataxia
Evidence codes: IEA electronic annotation

Associated genes (1):
- pdyn (prodynorphin): implicated via orthology, IEA based on PDYN (Hsa)
